microRNA set: SEC16A
Species: Homo sapiens
Database: miEAA, miRTarBase mature

microRNAs (65):
- hsa-let-7b-5p
- hsa-miR-1-3p
- hsa-miR-106b-5p
- hsa-miR-1228-5p
- hsa-miR-1249-5p
- hsa-miR-128-3p
- hsa-miR-130a-3p
- hsa-miR-130b-3p
- hsa-miR-1321
- hsa-miR-17-5p
- hsa-miR-20a-5p
- hsa-miR-20b-5p
- hsa-miR-216a-3p
- hsa-miR-218-5p
- hsa-miR-22-5p
- hsa-miR-27a-3p
- hsa-miR-27b-3p
- hsa-miR-301a-3p
- hsa-miR-301b-3p
- hsa-miR-3127-5p
- hsa-miR-3150b-3p
- hsa-miR-3175
- hsa-miR-331-3p
- hsa-miR-3612
- hsa-miR-3666
- hsa-miR-3681-3p
- hsa-miR-3691-3p
- hsa-miR-3918
- hsa-miR-4295
- hsa-miR-4302
- hsa-miR-4510
- hsa-miR-454-3p
- hsa-miR-4689
- hsa-miR-4710
- hsa-miR-4739
- hsa-miR-4756-5p
- hsa-miR-4773
- hsa-miR-4779
- hsa-miR-4784
- hsa-miR-484
- hsa-miR-503-5p
- hsa-miR-5088-5p
- hsa-miR-519a-3p
- hsa-miR-519b-3p
- hsa-miR-519c-3p
- hsa-miR-519d-3p
- hsa-miR-542-5p
- hsa-miR-5582-5p
- hsa-miR-5695
- hsa-miR-6127
- hsa-miR-6129
- hsa-miR-6130
- hsa-miR-6133
- hsa-miR-615-3p
- hsa-miR-648
- hsa-miR-650
- hsa-miR-6727-5p
- hsa-miR-6777-5p
- hsa-miR-6797-5p
- hsa-miR-6858-5p
- hsa-miR-6878-5p
- hsa-miR-6889-5p
- hsa-miR-744-5p
- hsa-miR-877-5p
- hsa-miR-93-5p
